Constipation
Rattus norvegicus, Rat Genome Database disease ontology annotations

A bowel dysfunction that is characterized by infrequent or difficult evacuation of feces.

Identifier: DOID:9001581
Synonyms: Colonic Inertia; Dyschezia
Parent terms: is a Digestive Signs and Symptoms; is a bowel dysfunction
Child terms with annotated genes: FG syndrome (3)
Evidence codes: IEP expression pattern; ISO sequence orthology

Genes annotated directly (139):
- Actb (actin, beta): ISO from ClinVar PMID:12325076
- Actg2 (actin gamma 2, smooth muscle): ISO from ClinVar PMID:24676022
- Adgrg1 (adhesion G protein-coupled receptor G1): ISO from ClinVar PMID:15044805
- Adnp (activity-dependent neuroprotector homeobox): ISO from ClinVar PMID:25741868
- Aff4 (ALF transcription elongation factor 4): ISO from ClinVar PMID:25730767
- Alg1 (ALG1, chitobiosyldiphosphodolichol beta-mannosyltransferase): ISO from ClinVar PMID:25741868
- Arid1a (AT-rich interaction domain 1A): ISO from ClinVar PMID:25741868
- Arid1b (AT-rich interaction domain 1B): ISO from ClinVar PMID:17576681
- Asxl3 (ASXL transcriptional regulator 3): ISO from ClinVar PMID:23383720
- Atp1a3 (ATPase Na+/K+ transporting subunit alpha 3): ISO from ClinVar PMID:25624492
- Bicd2 (BICD cargo adaptor 2): ISO from ClinVar PMID:25741868
- Bmp4 (bone morphogenetic protein 4): ISO from ClinVar PMID:19249007
- Bptf (bromodomain PHD finger transcription factor): ISO from ClinVar PMID:28942966
- Braf (B-Raf proto-oncogene, serine/threonine kinase): ISO from ClinVar PMID:25741868
- Cacna1a (calcium voltage-gated channel subunit alpha1 A): ISO from ClinVar PMID:25741868
- Cacna1c (calcium voltage-gated channel subunit alpha1 C): ISO from ClinVar PMID:25741868
- Cacna1e (calcium voltage-gated channel subunit alpha1 E): ISO from ClinVar PMID:17660294
- Calm1 (calmodulin 1): ISO from ClinVar PMID:25741868
- Camk2b (calcium/calmodulin-dependent protein kinase II beta): ISO from ClinVar PMID:25741868
- Casr (calcium-sensing receptor): ISO from ClinVar PMID:19915295
- Cdk13 (cyclin-dependent kinase 13): ISO from ClinVar PMID:25741868
- Champ1 (chromosome alignment maintaining phosphoprotein 1): ISO from ClinVar PMID:25741869
- Chd4 (chromodomain helicase DNA binding protein 4): ISO from ClinVar PMID:25741868
- Chd7 (chromodomain helicase DNA binding protein 7): ISO from ClinVar PMID:9326634
- Chrnb2 (cholinergic receptor nicotinic beta 2 subunit): ISO from ClinVar PMID:28492532
- Cit (citron rho-interacting serine/threonine kinase): ISO from ClinVar PMID:25741868
- Col4a1 (collagen type IV alpha 1 chain): ISO from ClinVar PMID:17078022
- Col5a2 (collagen type V alpha 2 chain): ISO from ClinVar PMID:25741868
- Col6a1 (collagen type VI alpha 1 chain): ISO from ClinVar PMID:25741868
- Cp (ceruloplasmin): ISO from ClinVar PMID:16629161
- Crebbp (CREB binding lysine acetyltransferase): ISO from ClinVar PMID:25741868
- Creld1 (CRELD disulfide isomerase 1): ISO from ClinVar PMID:25741868
- Csnk2a1 (casein kinase 2 alpha 1): ISO from ClinVar PMID:11574463
- Cyfip2 (cytoplasmic FMR1 interacting protein 2): ISO from ClinVar PMID:28492532
- Ddx3x (DEAD-box helicase 3, X-linked): ISO from ClinVar PMID:25741868
- Deaf1 (DEAF1 transcription factor): ISO from ClinVar PMID:25741868
- Dhtkd1 (dehydrogenase E1 and transketolase domain containing 1): ISO from ClinVar PMID:25741868
- Dnah1 (dynein, axonemal, heavy chain 1): ISO from ClinVar PMID:25741868
- Dok7 (docking protein 7): ISO from ClinVar PMID:16794080
- Dync1h1 (dynein cytoplasmic 1 heavy chain 1): ISO from ClinVar PMID:18466635
- Dyrk1a (dual specificity tyrosine phosphorylation regulated kinase 1A): ISO from ClinVar PMID:25741868
- Fgd1 (FYVE, RhoGEF and PH domain containing 1): ISO from ClinVar PMID:19261807
- Fgfr3 (fibroblast growth factor receptor 3): ISO from ClinVar PMID:10607835
- Gabra3 (gamma-aminobutyric acid type A receptor subunit alpha 3): ISO from ClinVar PMID:27572814
- Gabrg2 (gamma-aminobutyric acid type A receptor subunit gamma 2): ISO from ClinVar PMID:25741868
- Gcg (glucagon): ISO from CTD PMID:12107204
- Gdnf (glial cell derived neurotrophic factor): treatment, IEP PMID:35218624
- Gfer (growth factor, augmenter of liver regeneration): ISO from ClinVar PMID:25741868
- Gk (glycerol kinase): ISO from ClinVar PMID:25741868
- Gnas (GNAS complex locus): ISO from ClinVar PMID:11784876
- Gnb1 (G protein subunit beta 1): ISO from ClinVar PMID:25741868
- Gpbar1 (G protein-coupled bile acid receptor 1): ISO from CTD PMID:23041323
- Grcc10 (gene rich cluster, C10 gene): ISO from ClinVar PMID:25741868
- Grin2b (glutamate ionotropic receptor NMDA type subunit 2B): ISO from ClinVar PMID:25741868
- Hcfc1 (host cell factor C1): ISO from ClinVar PMID:28492532
- Hdac2 (histone deacetylase 2): ISO from ClinVar PMID:11302704
- Hivep2 (HIVEP zinc finger 2): ISO from ClinVar PMID:28492532
- Hnrnpk (heterogeneous nuclear ribonucleoprotein K): ISO from ClinVar PMID:25741868
- Igf1r (insulin-like growth factor 1 receptor): ISO from ClinVar PMID:25741868
- Kansl1 (KAT8 regulatory NSL complex subunit 1): ISO from ClinVar PMID:24056718
- Kcna1 (potassium voltage-gated channel subfamily A member 1): ISO from ClinVar PMID:23349320
- Kcnh1 (potassium voltage-gated channel subfamily H member 1): ISO from ClinVar PMID:25741868
- Kcnq2 (potassium voltage-gated channel subfamily Q member 2): ISO from ClinVar PMID:12742592
- Kcnt1 (potassium sodium-activated channel subfamily T member 1): ISO from ClinVar PMID:25741868
- Kdm1a (lysine demethylase 1A): ISO from ClinVar PMID:25741868
- Kdm6a (lysine demethylase 6A): ISO from ClinVar PMID:23076834
- Kit (KIT proto-oncogene receptor tyrosine kinase): IEP PMID:33792838
- Kitlg (KIT ligand): IEP PMID:33792838
- Kmt2e (lysine methyltransferase 2E): ISO from ClinVar PMID:25741868
- Knl1 (kinetochore scaffold 1): ISO from ClinVar PMID:18414213
- Kras (KRAS proto-oncogene, GTPase): ISO from ClinVar PMID:25741868
- Lrp5 (LDL receptor related protein 5): ISO from ClinVar PMID:25741868
- Mecp2 (methyl CpG binding protein 2): ISO from ClinVar PMID:28186668
- Med13l (mediator complex subunit 13L): ISO from ClinVar PMID:25741868
- Megf10 (multiple EGF-like domains 10): ISO from ClinVar PMID:25741868
- Mipep (mitochondrial intermediate peptidase): ISO from ClinVar PMID:25741868
- Mir222 (microRNA 222): IEP PMID:33792838
- Mitf (melanocyte inducing transcription factor): ISO from ClinVar PMID:10578055
- Mtfmt (mitochondrial methionyl-tRNA formyltransferase): ISO from ClinVar PMID:21907147
- Mtor (mechanistic target of rapamycin kinase): ISO from ClinVar PMID:25741868
- Mvk (mevalonate kinase): ISO from ClinVar PMID:10369261
- Myt1l (myelin transcription factor 1-like): ISO from ClinVar PMID:25741868
- Ndst1 (N-deacetylase and N-sulfotransferase 1): ISO from ClinVar PMID:25741868
- Nexmif (neurite extension and migration factor): ISO from ClinVar PMID:25741868
- Ngly1 (N-glycanase 1): ISO from ClinVar PMID:25741868
- Nipbl (NIPBL, cohesin loading factor): ISO from ClinVar PMID:15318302
- Nsd2 (nuclear receptor binding SET domain protein 2): ISO from ClinVar PMID:25741868
- Ogt (O-linked N-acetylglucosamine (GlcNAc) transferase): ISO from ClinVar PMID:12724313
- Ophn1 (oligophrenin 1): ISO from ClinVar PMID:25741868
- Oplah (5-oxoprolinase (ATP-hydrolysing)): ISO from ClinVar PMID:25741868
- Oprm1 (opioid receptor, mu 1): ISO from CTD PMID:27192616
- Osgep (O-sialoglycoprotein endopeptidase): ISO from ClinVar PMID:25741868
- Pcgf2 (polycomb group ring finger 2): ISO from ClinVar PMID:25533962
- Phip (PHIP subunit of CUL4-Ring ligase complex): ISO from ClinVar PMID:25741868
- Piezo2 (piezo-type mechanosensitive ion channel component 2): ISO from ClinVar PMID:25741868
- Pogz (pogo transposable element derived with ZNF domain): ISO from ClinVar PMID:25533962
- Polg (DNA polymerase gamma, catalytic subunit): ISO from ClinVar PMID:26467025
- Polr3a (RNA polymerase III subunit A): ISO from ClinVar PMID:25741868
- Pomc (proopiomelanocortin): ISO from CTD PMID:3421781
- Pon1 (paraoxonase 1): ISO from CTD PMID:19022366
- Ppox (protoporphyrinogen oxidase): ISO from ClinVar PMID:25741868
- Pura (purine rich element binding protein A): ISO from ClinVar PMID:25741868
- Rab11a (RAB11a, member RAS oncogene family): ISO from ClinVar PMID:25741868
- Rac3 (Rac family small GTPase 3): ISO from ClinVar PMID:25741868
- Rad51 (RAD51 recombinase): ISO from ClinVar PMID:25741868
- Rbbp5 (RB binding protein 5, histone lysine methyltransferase complex subunit): ISO from ClinVar PMID:25741868
- Reln (reelin): ISO from ClinVar PMID:28492532
- Rlim (ring finger protein, LIM domain interacting): ISO from ClinVar PMID:25741868
- Ryr3 (ryanodine receptor 3): ISO from ClinVar PMID:10664581
- Sacs (sacsin molecular chaperone): ISO from ClinVar PMID:25741868
- Sall1 (spalt-like transcription factor 1): ISO from ClinVar PMID:28492532
- Sbds (Sbds, ribosome maturation factor): ISO from ClinVar PMID:12496757
- Scn2a (sodium voltage-gated channel alpha subunit 2): ISO from ClinVar PMID:23662938
- Scn5a (sodium voltage-gated channel alpha subunit 5): ISO from ClinVar PMID:19694019
- Setbp1 (SET binding protein 1): ISO from ClinVar PMID:20436468
- Slc12a2 (solute carrier family 12 member 2): ISO from ClinVar PMID:25741868
- Slc35a2 (solute carrier family 35 member A2): ISO from ClinVar PMID:25741868
- Spop (speckle type BTB/POZ protein): ISO from ClinVar PMID:25741868
- Sptbn1 (spectrin, beta, non-erythrocytic 1): ISO from ClinVar PMID:25741868
- St3gal5 (ST3 beta-galactoside alpha-2,3-sialyltransferase 5): ISO from ClinVar PMID:25741868
- Stx1b (syntaxin 1B): ISO from ClinVar PMID:25741868
- Stxbp1 (syntaxin binding protein 1): ISO from ClinVar PMID:20887364
- Syngap1 (synaptic Ras GTPase activating protein 1): ISO from ClinVar PMID:25741868
- Tet3 (tet methylcytosine dioxygenase 3): ISO from ClinVar PMID:25741868
- Tgfb2 (transforming growth factor, beta 2): ISO from ClinVar PMID:25046559
- Tp63 (tumor protein p63): ISO from ClinVar PMID:10535733
- Tpm2 (tropomyosin 2): ISO from ClinVar PMID:22832343
- Trip12 (thyroid hormone receptor interactor 12): ISO from ClinVar PMID:25741868
- Trmu (tRNA mitochondrial 2-thiouridylase): ISO from ClinVar PMID:19732863
- Tusc3 (tumor suppressor candidate 3): ISO from ClinVar PMID:28492532
- Tyr (tyrosinase): ISO from ClinVar PMID:1429711
- Ugp2 (UDP-glucose pyrophosphorylase 2): ISO from ClinVar PMID:25741868
- Vcp (valosin-containing protein): ISO from ClinVar PMID:28492532
- Vps13b (vacuolar protein sorting 13 homolog B): ISO from ClinVar PMID:25741868
- Vwf (von Willebrand factor): ISO from ClinVar PMID:16985174
- Wac (WW domain containing adaptor with coiled-coil): ISO from ClinVar PMID:25741868
- Wdr45 (WD repeat domain 45): ISO from ClinVar PMID:23176820
- Wwc3 (WWC family member 3): ISO from ClinVar PMID:25741868
- Zmiz1 (zinc finger, MIZ-type containing 1): ISO from ClinVar PMID:25741868

Genes annotated directly: ISO from ClinVar (33):
- Phf8 (PHD finger protein 8)
- Eif5a (eukaryotic translation initiation factor 5A)
- Prps1 (phosphoribosyl pyrophosphate synthetase 1)
- Pls1 (plastin 1)
- Las1l (LAS1-like, ribosome biogenesis factor)
- Rere (arginine-glutamic acid dipeptide repeats)
- Ppp2r5d (protein phosphatase 2, regulatory subunit B', delta)
- Sox5 (SRY-box transcription factor 5)
- Kmt2a (lysine methyltransferase 2A)
- Tgds (TDP-glucose 4,6-dehydratase)
- Flna (filamin A)
- Ube2a (ubiquitin-conjugating enzyme E2A)
- Dscam (DS cell adhesion molecule)
- Tcf4 (transcription factor 4)
- Slc9a1 (solute carrier family 9 member A1)
- Actg1 (actin, gamma 1)
- Shank1 (SH3 and multiple ankyrin repeat domains 1)
- Eif2s3 (eukaryotic translation initiation factor 2 subunit gamma)
- Ctcf (CCCTC-binding factor)
- Kif5b (kinesin family member 5B)
- Brwd3 (bromodomain and WD repeat domain containing 3)
- Unc80 (unc-80 subunit of NALCN channel complex)
- Bdp1 (BDP1 general transcription factor IIIB subunit)
- Shank3 (SH3 and multiple ankyrin repeat domains 3)
- Tcf20 (transcription factor 20)
- Sos1 (SOS Ras/Rac guanine nucleotide exchange factor 1)
- Stag2 (STAG2 cohesin complex component)
- Gdi1 (GDP dissociation inhibitor 1)
- Pax9 (paired box 9)
- Ebf3 (EBF transcription factor 3)
- Ptchd1 (patched domain containing 1)
- Kmt5b (lysine methyltransferase 5B)
- Taf1 (TATA-box binding protein associated factor 1)

Further genes annotated to more specific terms (2):
Cask Med12
